PMC2742312-1479-7364-3-3-221-S3.PDF-167-HLXB9 MNX1
Homo sapiens, Enrichr library Rummagene transcription factors

Study: PMC2742312
Set type: gene sets mined from supplementary tables of open-access papers
Resource: https://rummagene.com/

Genes (13):
CLDN23, CLN8, CSMD1, DLGAP2, DNAJB6, FBXO25, MSRA, NCAPG2, PINX1, PPP1R3B, PRSS55, SOX7, TNKS
